TENT4B (Homo sapiens): relations recorded in MSigDB transcription factor motif sets

TENT4B has its expression controlled by ATF3; FOXJ1; IRF1; IRF7; LEF1; PDX1; POU1F1; POU2F1; POU3F2.